purine nucleotide catabolic process
Canis lupus familiaris, Gene Ontology annotations

The chemical reactions and pathways resulting in the breakdown of a purine nucleotide, a compound consisting of nucleoside (a purine base linked to a deoxyribose or ribose sugar) esterified with a phosphate group at either the 3' or 5'-hydroxyl group of the sugar.

Identifier: GO:0006195
Synonyms: purine nucleotide breakdown; purine nucleotide catabolism; purine nucleotide degradation
Parent terms: is a purine nucleotide metabolic process; is a nucleotide catabolic process; is a purine-containing compound catabolic process
Child terms with annotated genes: NADP+ catabolic process (2); purine ribonucleotide catabolic process (99); purine deoxyribonucleotide catabolic process (9); NAD+ catabolic process (5)
Aspect: biological process
Evidence codes: IEA electronic annotation

Genes annotated directly (2):
- DNPH1 (2'-deoxynucleoside 5'-phosphate N-hydrolase 1): involved in, IEA
- NUDT15 (nudix hydrolase 15): involved in, IEA

Further genes annotated to more specific terms (105):
A0A8I3MEA4 A0A8I3MHN8 A0A8I3MKR6 A0A8I3ML02 A0A8I3MN01 A0A8I3MNX6 A0A8I3N1E7 A0A8I3N362 A0A8I3N486 A0A8I3N5H2 A0A8I3N6A4 A0A8I3NBV4 A0A8I3NMM1 A0A8I3NQC7 A0A8I3NSX3 A0A8I3P2H8 A0A8I3P3Q2 A0A8I3P4M1 A0A8I3P6L0 A0A8I3P771 A0A8I3P8C1 A0A8I3P8S6 A0A8I3PH64 A0A8I3PHH5 A0A8I3PS87
A0A8I3PT58 A0A8I3PZE8 A0A8I3Q7R7 A0A8I3QBL2 A0A8I3QPR4 A0A8I3RTT0 A0A8I3RUK5 A0A8I3S0H7 A0A8I3S562 A0A8I3S9R2 ADA ADPGK ALDOA ALDOB ALDOC BPGM ENO1 ENO2 ENO3 ENO4 ENTPD1 ENTPD4 GAPDH GAPDHS GCK
GPI HK1 HK2 HK3 HKDC1 HPRT1 LOC100683724 LOC100684571 LOC100688969 LOC102151775 LOC102154094 LOC106558049 LOC106558132 LOC106559724 LOC106560188 LOC119877479 LOC119879134 LOC477441 LOC481849 NNMT NT5C NT5C1A NT5C1B NT5E NUDT12
NUDT17 NUDT18 NUDT3 NUDT4 PARP14 PDE2A PDE4A PDE4B PDE4C PDE4D PDE5A PDE8A PDE8B PDE9A PFKL PFKM PFKP PGAM1 PGAM2 PGK1 PGK2 PKLR PKM PNP SAMHD1
SARM1 TPI1 UCP2 URAD XDH
